Organism: Mus musculus
Source: TargetScan Mouse
Method: predicted from conserved seed matches in 3' UTRs; 8mer sites are usually the strongest, then 7mer-m8 and 7mer-A1

Predicted targets whose best site is 7mer-1a (12):
- Glrx3 (glutaredoxin 3)
- Atp8b2 (ATPase, class I, type 8B, member 2)
- Fam89b (family with sequence similarity 89, member B)
- Vgf (VGF nerve growth factor inducible)
- Tpm2 (tropomyosin 2, beta)
- Ndst1 (N-deacetylase/N-sulfotransferase (heparan glucosaminyl) 1)
- Rgma (repulsive guidance molecule family member A)
- Cops7b (COP9 signalosome subunit 7B)
- Kat7 (K(lysine) acetyltransferase 7)
- Alx4 (aristaless-like homeobox 4)
- Rab5b (RAB5B, member RAS oncogene family)
- Mstn (myostatin)

Predicted targets whose best site is 7mer-m8 (91):
- Cfap65 (cilia and flagella associated protein 65)
- Tef (thyrotroph embryonic factor)
- Crtc2 (CREB regulated transcription coactivator 2)
- Metrn (meteorin, glial cell differentiation regulator)
- Cdc42se1 (CDC42 small effector 1)
- Des (desmin)
- Drd2 (dopamine receptor D2)
- Mprip (myosin phosphatase Rho interacting protein)
- Gm10570 (predicted gene 10570)
- Ush1g (USH1 protein network component sans)
- Cnbp (cellular nucleic acid binding protein)
- H13 (histocompatibility 13)
- Zdhhc5 (zinc finger, DHHC domain containing 5)
- Cyb5rl (cytochrome b5 reductase-like)
- Nbeal2 (neurobeachin-like 2)
- Plekha4 (pleckstrin homology domain containing A4)
- Trim11 (tripartite motif-containing 11)
- Slc61a1 (solute carrier family 61 member 1)
- Trim41 (tripartite motif-containing 41)
- Tubb6 (tubulin, beta 6 class V)
- Tnrc6b (trinucleotide repeat containing 6b)
- Eva1b (eva-1 homolog B)
- Psme3ip1 (proteasome activator subunit 3 interacting protein 1)
- Usf2 (upstream transcription factor 2)
- Wipf3 (WAS/WASL interacting protein family, member 3)
- Rims4 (regulating synaptic membrane exocytosis 4)
- Itga5 (integrin alpha 5 (fibronectin receptor alpha))
- Duoxa1 (dual oxidase maturation factor 1)
- Gm9930 (predicted gene 9930)
- Nptxr (neuronal pentraxin receptor)
- Fuz (fuzzy planar cell polarity protein)
- Zfp609 (zinc finger protein 609)
- Rgs14 (regulator of G-protein signaling 14)
- Lrch4 (leucine-rich repeats and calponin homology (CH) domain containing 4)
- Pde1b (phosphodiesterase 1B, Ca2+-calmodulin dependent)
- Ankrd52 (ankyrin repeat domain 52)
- Dyrk1b (dual-specificity tyrosine phosphorylation regulated kinase 1b)
- Med22 (mediator complex subunit 22)
- Gorasp1 (golgi reassembly stacking protein 1)
- Nfatc4 (nuclear factor of activated T cells, cytoplasmic, calcineurin dependent 4)
- Zfp787 (zinc finger protein 787)
- Eif6 (eukaryotic translation initiation factor 6)
- Fbrs (fibrosin)
- Dlgap4 (DLG associated protein 4)
- Pa2g4 (proliferation-associated 2G4)
- Bach2 (BTB and CNC homology, basic leucine zipper transcription factor 2)
- Agap2 (ArfGAP with GTPase domain, ankyrin repeat and PH domain 2)
- Rce1 (Ras converting CAAX endopeptidase 1)
- Ache (acetylcholinesterase)
- Dhx40 (DEAH-box helicase 40)
- Eif4b (eukaryotic translation initiation factor 4B)
- Mfsd12 (major facilitator superfamily domain containing 12)
- Exoc3l2 (exocyst complex component 3-like 2)
- Mmp15 (matrix metallopeptidase 15)
- Npcd (neuronal pentraxin chromo domain)
- Tpcn1 (two pore channel 1)
- Dnajb12 (DnaJ heat shock protein family (Hsp40) member B12)
- Ptpn6 (protein tyrosine phosphatase, non-receptor type 6)
- Snph (syntaphilin)
- Zbtb7b (zinc finger and BTB domain containing 7B)
- Ngf (nerve growth factor)
- Ephb4 (Eph receptor B4)
- Pla2g6 (phospholipase A2, group VI)
- Fbxl16 (F-box and leucine-rich repeat protein 16)
- Fbxo46 (F-box protein 46)
- Elfn2 (leucine rich repeat and fibronectin type III, extracellular 2)
- Nhej1 (non-homologous end joining factor 1)
- Thtpa (thiamine triphosphatase)
- Fbxo34 (F-box protein 34)
- Gm15557
- Camkk1 (calcium/calmodulin-dependent protein kinase kinase 1, alpha)
- Efna3 (ephrin A3)
- Llgl2 (LLGL2 scribble cell polarity complex component)
- Chd3 (chromodomain helicase DNA binding protein 3)
- Ahdc1 (AT hook, DNA binding motif, containing 1)
- Tmub1 (transmembrane and ubiquitin-like domain containing 1)
- Ccdc9b (coiled-coil domain containing 9B)
- Adora1 (adenosine A1 receptor)
- Ndufb9 (NADH:ubiquinone oxidoreductase subunit B9)
- Mark2 (MAP/microtubule affinity regulating kinase 2)
- Ddx6 (DEAD-box helicase 6)
- E230029C05Rik (RIKEN cDNA E230029C05 gene)
- Usp49 (ubiquitin specific peptidase 49)
- Rad23a (RAD23 homolog A, nucleotide excision repair protein)
- Syvn1 (synovial apoptosis inhibitor 1, synoviolin)
- Slc39a5 (solute carrier family 39 (metal ion transporter), member 5)
- Hoxc10 (homeobox C10)
- Engase (endo-beta-N-acetylglucosaminidase)
- Sox12 (SRY (sex determining region Y)-box 12)
- Oprd1 (opioid receptor, delta 1)
- Pex16 (peroxisomal biogenesis factor 16)

Predicted targets whose best site is 8mer (112):
- Galnt9 (polypeptide N-acetylgalactosaminyltransferase 9)
- Mtmr12 (myotubularin related protein 12)
- Map1lc3a (microtubule-associated protein 1 light chain 3 alpha)
- Shank3 (SH3 and multiple ankyrin repeat domains 3)
- Zdhhc9 (zinc finger, DHHC domain containing 9)
- P2rx3 (purinergic receptor P2X, ligand-gated ion channel, 3)
- Atp11c (ATPase, class VI, type 11C)
- Cables2 (CDK5 and Abl enzyme substrate 2)
- Acap3 (ArfGAP with coiled-coil, ankyrin repeat and PH domains 3)
- Bap1 (Brca1 associated protein 1)
- Map7d1 (MAP7 domain containing 1)
- Wdr54 (WD repeat domain 54)
- Sema5b (sema domain, seven thrombospondin repeats (type 1 and type 1-like), transmembrane domain (TM) and short cytoplasmic domain, (semaphorin) 5B)
- Sh3pxd2b (SH3 and PX domains 2B)
- Fam3a (FAM3 metabolism regulating signaling molecule A)
- Rnf43 (ring finger protein 43)
- Mgll (monoglyceride lipase)
- Sez6 (seizure related gene 6)
- Tpm4 (tropomyosin 4)
- Exog (exo/endonuclease G)
- Fgf17 (fibroblast growth factor 17)
- Hic2 (hypermethylated in cancer 2)
- H2-T13 (histocompatibility 2, T region locus 13)
- Zbtb16 (zinc finger and BTB domain containing 16)
- Cacna2d2 (calcium channel, voltage-dependent, alpha 2/delta subunit 2)
- Mfn2 (mitofusin 2)
- Cck (cholecystokinin)
- Tmem132a (transmembrane protein 132A)
- Odc1 (ornithine decarboxylase, structural 1)
- Smim3 (small integral membrane protein 3)
- Slc29a3 (solute carrier family 29 (nucleoside transporters), member 3)
- Rnf24 (ring finger protein 24)
- Lhx6 (LIM homeobox protein 6)
- Stx2 (syntaxin 2)
- Zmym4 (zinc finger, MYM-type 4)
- Cadm3 (cell adhesion molecule 3)
- Slc20a2 (solute carrier family 20, member 2)
- Nrsn2 (neurensin 2)
- Ltbp2 (latent transforming growth factor beta binding protein 2)
- Calm1 (calmodulin 1)
- Fam222b (family with sequence similarity 222, member B)
- Shank1 (SH3 and multiple ankyrin repeat domains 1)
- Nav1 (neuron navigator 1)
- Myrf (myelin regulatory factor)
- Ceacam1 (CEA cell adhesion molecule 1)
- Ark2c (arkadia (RNF111) C-terminal like ring finger ubiquitin ligase 2C)
- Cnnm2 (cyclin M2)
- Tbc1d10a (TBC1 domain family, member 10a)
- Ceacam2 (CEA cell adhesion molecule 2)
- Ambra1 (autophagy/beclin 1 regulator 1)
- St6galnac6 (ST6 (alpha-N-acetyl-neuraminyl-2,3-beta-galactosyl-1,3)-N-acetylgalactosaminide alpha-2,6-sialyltransferase 6)
- Gnai2 (G protein subunit alpha i2)
- Camk2a (calcium/calmodulin-dependent protein kinase II alpha)
- Gabra3 (gamma-aminobutyric acid type A receptor subunit alpha 3)
- Prx (periaxin)
- Marchf10 (membrane associated ring-CH-type finger 10)
- Adcy7 (adenylate cyclase 7)
- Lyl1 (lymphoblastomic leukemia 1)
- Plec (plectin)
- Stx6 (syntaxin 6)
- Ptms (parathymosin)
- Castor2 (cytosolic arginine sensor for mTORC1 subunit 2)
- Parp16 (poly (ADP-ribose) polymerase family, member 16)
- D030025P21Rik (RIKEN cDNA D030025P21 gene)
- Dusp14 (dual specificity phosphatase 14)
- Cyp4f39 (cytochrome P450, family 4, subfamily f, polypeptide 39)
- Rasl10b (RAS-like, family 10, member B)
- Ttll4 (tubulin tyrosine ligase-like family, member 4)
- Zswim9 (zinc finger SWIM-type containing 9)
- Celsr2 (cadherin, EGF LAG seven-pass G-type receptor 2)
- Grhl2 (grainyhead like transcription factor 2)
- Cemip (cell migration inducing protein, hyaluronan binding)
- P3h1 (prolyl 3-hydroxylase 1)
- Fgfr3 (fibroblast growth factor receptor 3)
- Mras (muscle and microspikes RAS)
- Abcc5 (ATP-binding cassette, sub-family C member 5)
- Tom1l2 (target of myb1-like 2 (chicken))
- Ano3 (anoctamin 3)
- Ptger1 (prostaglandin E receptor 1 (subtype EP1))
- Kctd21 (potassium channel tetramerisation domain containing 21)
- Ddit4 (DNA-damage-inducible transcript 4)
- D630002J18Rik (RIKEN cDNA D630002J18 gene)
- Hddc3 (HD domain containing 3)
- Enc1 (ectodermal-neural cortex 1)
- Srf (serum response factor)
- Lbh (limb-bud and heart)
- Per1 (period circadian clock 1)
- Glis3 (GLIS family zinc finger 3)
- Dvl3 (dishevelled segment polarity protein 3)
- Tmem150a (transmembrane protein 150A)
- Clk2 (CDC-like kinase 2)
- Pdgfrb (platelet derived growth factor receptor, beta polypeptide)
- Nacc1 (nucleus accumbens associated 1, BEN and BTB (POZ) domain containing)
- Rab14 (RAB14, member RAS oncogene family)
- Srgap3 (SLIT-ROBO Rho GTPase activating protein 3)
- Ankrd45 (ankyrin repeat domain 45)
- Stimate (STIM activating enhancer)
- Cbx6 (chromobox 6)
- Bicdl1 (BICD family like cargo adaptor 1)
- Smtnl2 (smoothelin-like 2)
- Mtcl2 (microtubule crosslinking factor 2)
- Tmem229b (transmembrane protein 229B)
- Trappc13 (trafficking protein particle complex 13)
- Bcl7a (B cell CLL/lymphoma 7A)
- Golph3 (golgi phosphoprotein 3)
- Numbl (numb-like)
- Wnt7a (WNT family member 7A)
- BC037034
- Pkia (protein kinase inhibitor, alpha)
- Cltb (clathrin light chain B)
- Meis1 (Meis homeobox 1)
- Thbs3 (thrombospondin 3)

microRNA family: miR-423-5p
